Disease: Bulbous nose
Species: Homo sapiens
Database: DisGeNET, all sources
UMLS: C0240543
Class: Finding

Score 0.3 or more (1):
- PQBP1 (polyglutamine binding protein 1)

Score 0.1 to 0.3 (122):
ARVCF, ATP6V1A, ATP6V1B2, BRAF, CDC42, CLIC2, COL2A1, COL11A2, COMT, CPT2, DDX3X, DLX4, DYNC1H1, DYNC1I2, ATN1, DYRK1A, ECE1, EXT1, EXT2, BPTF, FBN1, FOXG1, FMR1, GJA5, GJA8,
GP1BB, KCNH1, KCNJ2, LTBP3, MECP2, MMP2, ALDH6A1, TONSL, PYCR1, RREB1, SC5D, SIM1, SMS, SOX5, TAF1, TBX1, TCF20, TRPS1, HIRA, UFD1, KAT6A, DGCR6, ESS2, USP9X, TRRAP,
CUL4B, MPDZ, SMC3, AP4M1, ECEL1, PIGL, TBX4, SEC24C, KMT2B, CUL7, ZEB2, RUSC2, MED12, DGCR2, ABCC9, HUWE1, ALG3, AP4B1, STAG2, KDM5B, SRCAP, CIT, AP4S1, MRAS, CAMTA1,
SATB2, OBSL1, MED13L, AP4E1, KAT6B, KIFBP, PGAP2, RBMX, PYCR2, EFEMP2, SMARCAL1, WAC, ACTL6B, DGCR8, SLC35C1, PIGV, PACS1, TBC1D23, MBD5, KIF15, CCDC47, TBC1D24, HECW2, DOCK6, TMEM231,
SRD5A3, SNIP1, NHEJ1, ASXL3, SPRTN, CCDC8, MYO18B, PIGO, PIGY, SHANK3, KLC4, SLC25A46, CCNQ, PGAP3, TBCK, TWIST2, FREM1, JMJD1C, KANSL1, PIGW, UNC80, RNU4ATAC
